# TG(20:1(11Z)/24:1(15Z)/18:2(9Z,12Z))

Organism: Homo sapiens
Source: Harmonizome dataset HMDB Metabolites of Enzymes
Set type: metabolite
Association: protein-metabolite associations by manual literature curation
Measurement: association by literature curation

Genes (34):
APOA1 APOA4 APOA5 APOB APOC3 APOE CD36 CEL CES1 CETP CPT1A CPT1B CPT2 DGAT1 DGAT2 LIPA LIPC LIPE LIPF LIPG LPL MGLL MOGAT1 MOGAT2 MOGAT3
MTTP P4HB PLB1 PNLIP PNLIPRP1 PNLIPRP2 PNPLA3 PNPLA4 SLC27A1

Link: http://www.hmdb.ca/metabolites/HMDB50570
